IDI1
Homo sapiens, Harmonizome dataset Pathway Commons Protein-Protein Interactions

isopentenyl-diphosphate delta isomerase 1. IDI1 encodes a peroxisomally-localized enzyme that catalyzes the interconversion of isopentenyl diphosphate (IPP) to its highly electrophilic isomer, dimethylallyl diphosphate (DMAPP), which are the substrates for the successive reaction that results in the synthesis of farnesyl diphosphate and, ultimately, cholesterol. It has been shown in peroxisomal deficiency diseases such as Zellweger syndrome and neonatal adrenoleukodystrophy that there is reduction in IPP isomerase activity. [provided by RefSeq, Jul 2008] (NCBI Entrez Gene Database, 3422)

Link: http://www.ncbi.nlm.nih.gov/gene/3422
Set type: interacting protein
Association: protein-protein associations from low-throughput or high-throughput protein-protein interaction data
Measurement: association by data aggregation

Genes (398):
AARS1, ABCF1, ACACA, ACLY, ACOT13, ACTBL2, ACTN4, ACTR3, AFDN, AHNAK, AIMP2, AKR1C1, ALDH1B1, ALDOA, ALYREF, ANP32B, ANXA1, ANXA2, AP2A1, AP2A2, AP2B1, AP2M1, APOBEC3C, ARF6, ARHGEF1,
ARL2, ARPC3, ARPC4, ATP5F1A, ATP5F1B, ATP5F1C, ATP6V1B2, BAG2, BAG6, BARD1, BMP2K, BROX, BZW2, C1QBP, CACYBP, CAND1, CAP1, CAPZA1, CAPZB, CBX3, CCT2, CCT4, CCT5, CELF2, CFL1,
CHEK1, CKAP5, CLIC2, CLIC5, CLNS1A, CLTB, CLTC, CNN2, CNOT1, COMT, COPB1, COPE, CORO1B, CORO1C, CPNE1, CPSF6, CPSF7, CSNK2A1, CSNK2B, DAB2, DDX1, DDX18, DDX47, DDX6, DHX15,
DHX30, DIAPH1, DIMT1, DLD, DNAJB1, ECPAS, EEF1B2, EEF2, EFTUD2, EIF2S3, EIF3B, EIF3F, EIF3K, EIF4A1, EIF4H, EIF5, EIF5B, ELAVL1, EMG1, ENO1, EPB41, EPN1, EPS15, ERLIN2, ESYT1,
ESYT2, FARSB, FAU, FDFT1, FEN1, FERMT3, FLNA, FLNB, FLOT1, FLOT2, FN1, FSCN1, FUS, G6PD, GALE, GAR1, GART, GDI2, GLRX3, GLUD1, GMPS, GNAI3, GSTK1, GSTO1, GTPBP4,
H1-5, H2AC1, H2AZ2, H2BC11, H2BC12L, HADHA, HDAC1, HMGA1, HMGB1, HMGB2, HNRNPDL, HNRNPF, HNRNPH2, HNRNPK, HSPA1B, HSPA5, HSPG2, IGF2BP3, IGF2R, ILF3, ILK, IMPDH2, IPO4, IPO5, IQGAP1,
ITGA4, ITGA5, ITGAV, ITGB1, KANK2, KARS1, KIDINS220, KPNA2, KPNB1, KRT1, KRT10, KRT18, KRT2, KRT31, KRT5, LASP1, LCP1, LDHA, LDHB, LGALS1, LRBA, LRRC59, LSM12, MACF1, MAP4,
MAPRE1, MCM2, MCM3, MCM6, MDH2, MDN1, MPP1, MRPL13, MRPS23, MRPS28, MRPS34, MRPS6, MRTO4, MSN, MYH10, MYH9, MYL12B, MYL4, MYL6, NAA15, NACA, NAPA, NAPG, NARS1, NAT10,
NCBP1, NDUFA2, NDUFA5, NDUFA9, NDUFS3, NDUFV2, NECAP2, NHP2, NOP58, NPM1, NUCLEOLIN, NUP155, NUP205, NUP210, OLA1, PA2G4, PAFAH1B2, PAICS, PCNA, PDAP1, PDCD10, PDCD5, PDHB, PDIA6, PDLIM5,
PELP1, PFKL, PFKP, PGAM5, PGK1, PHB1, PHGDH, PI4KA, PICALM, PKM, POLR1C, POLR2C, PPID, PPP1CA, PPP2CA, PPP2R1A, PRDX3, PRDX6, PRKCB, PRMT1, PRMT5, PRPF19, PRPF4, PRPS2, PSMA2,
PSMA5, PSMA6, PSMB1, PSMB2, PSMB3, PSMB5, PSMC6, PSMD11, PSMD13, PSMG1, PSMG2, PTGES3, PUF60, QARS, QKI, RAB10, RAB11B, RAB35, RAB5C, RAB7A, RAC1, RAE1, RALY, RAP1B, RAP2B,
RBBP4, RBM12, RCC1, RCC2, RNH1, RPA1, RPA2, RPL10A, RPL12, RPL13A, RPL14, RPL15, RPL21, RPL23A, RPL24, RPL27A, RPL28, RPL29, RPL31, RPL35, RPL36, RPL4, RPL5, RPL6, RPL7,
RPL8, RPLP2, RPN1, RPS10, RPS15, RPS16, RPS23, RPS24, RPS25, RPS26, RPS7, RSU1, RTCB, RTRAF, RUVBL2, SAR1A, SCRIB, SEC22B, SEC23B, SEC24C, SEC61B, SEPTIN2, SEPTIN9, SET, SF1,
SF3A3, SF3B1, SIPA1, SLC25A1, SLC3A2, SMAP2, SMCHD1, SNAP23, SND1, SNRNP70, SNRPA, SNRPB, SNRPD3, SNRPE, SNU13, SPTBN1, SRI, SRP14, SRSF1, SRSF3, SRSF9, SSB, SSBP1, ST13, STIP1,
STOM, STON2, STX4, STXBP3, SUB1, SUPT5H, SYNCRIP, TARS1, TFAM, TFRC, TGM2, TK1, TKT, TLN1, TPM3, TPR, TRAP1, TTC9C, TTLL12, TUBB4B, TUBB6, U2AF1, UBC, UBE2L3, UBE2M,
UBE2N, USP15, USP39, VAPA, VASP, VCL, VPS26A, VPS28, VPS35, XPO1, XRCC5, XRCC6, YBX1, YES1, YTHDF2, YWHAB, YWHAE, YWHAG, YWHAH, YWHAQ, YWHAZ, ZW10, ZYX
